Organism: Homo sapiens
Source: miEAA, miRTarBase mature

microRNAs (163):
hsa-miR-1227-3p, hsa-miR-6895-3p, hsa-miR-559, hsa-miR-5591-5p, hsa-miR-548j-3p, hsa-miR-4477a, hsa-miR-5004-5p, hsa-miR-548w, hsa-miR-548aq-3p, hsa-miR-30b-5p, hsa-miR-4761-5p, hsa-miR-140-3p, hsa-miR-939-3p, hsa-miR-1261, hsa-miR-548ae-3p, hsa-miR-1284, hsa-miR-3192-5p, hsa-miR-548aq-5p, hsa-miR-3166, hsa-miR-3184-3p, hsa-miR-1266-3p, hsa-miR-1286, hsa-miR-548y, hsa-miR-10b-5p, hsa-miR-372-5p,
hsa-miR-6760-5p, hsa-miR-597-5p, hsa-miR-5197-3p, hsa-miR-1253, hsa-miR-592, hsa-miR-548ac, hsa-miR-548ap-3p, hsa-miR-890, hsa-miR-4516, hsa-miR-4300, hsa-miR-6754-5p, hsa-miR-3688-3p, hsa-miR-4529-5p, hsa-miR-6742-3p, hsa-miR-587, hsa-miR-340-5p, hsa-miR-4436a, hsa-miR-504-5p, hsa-miR-4270, hsa-miR-373-5p, hsa-miR-4667-3p, hsa-miR-548am-5p, hsa-miR-548o-3p, hsa-miR-4269, hsa-miR-544a,
hsa-miR-1343-3p, hsa-miR-548t-3p, hsa-miR-4668-5p, hsa-miR-4514, hsa-let-7a-5p, hsa-miR-505-5p, hsa-miR-2115-3p, hsa-miR-548at-3p, hsa-miR-3978, hsa-miR-5193, hsa-miR-4457, hsa-miR-6865-5p, hsa-miR-3916, hsa-miR-23a-3p, hsa-miR-6726-5p, hsa-miR-3140-3p, hsa-miR-548d-5p, hsa-miR-6815-5p, hsa-miR-6715b-3p, hsa-miR-550b-2-5p, hsa-miR-1264, hsa-miR-6867-5p, hsa-miR-548bb-5p, hsa-miR-616-5p, hsa-miR-548o-5p,
hsa-miR-548ad-5p, hsa-miR-6808-5p, hsa-miR-548ay-5p, hsa-miR-548x-3p, hsa-miR-548ap-5p, hsa-miR-548am-3p, hsa-miR-548ay-3p, hsa-miR-1323, hsa-miR-208b-5p, hsa-miR-548a-3p, hsa-miR-4692, hsa-miR-1470, hsa-miR-548i, hsa-miR-548ar-5p, hsa-miR-4441, hsa-miR-153-5p, hsa-miR-6827-5p, hsa-miR-371a-5p, hsa-miR-3125, hsa-miR-30c-5p, hsa-miR-3119, hsa-miR-548ah-3p, hsa-miR-3973, hsa-miR-548d-3p, hsa-miR-4742-5p,
hsa-miR-548aa, hsa-miR-548ab, hsa-miR-6783-3p, hsa-miR-520g-3p, hsa-miR-548b-5p, hsa-miR-548e-3p, hsa-miR-548bb-3p, hsa-miR-6852-5p, hsa-miR-599, hsa-miR-548z, hsa-miR-6859-5p, hsa-miR-3161, hsa-miR-208a-5p, hsa-miR-5010-3p, hsa-miR-3713, hsa-miR-205-3p, hsa-miR-3202, hsa-miR-6878-5p, hsa-miR-548c-5p, hsa-miR-5582-3p, hsa-miR-548ar-3p, hsa-miR-4434, hsa-miR-548g-3p, hsa-miR-4728-3p, hsa-miR-6721-5p,
hsa-miR-455-3p, hsa-miR-6893-5p, hsa-miR-5681a, hsa-miR-211-3p, hsa-miR-548h-5p, hsa-miR-5000-3p, hsa-miR-548n, hsa-miR-548c-3p, hsa-miR-920, hsa-miR-7-1-3p, hsa-miR-10a-5p, hsa-miR-4267, hsa-miR-5703, hsa-miR-548a-5p, hsa-miR-371b-5p, hsa-miR-20a-3p, hsa-miR-940, hsa-miR-548ae-5p, hsa-miR-548au-5p, hsa-miR-7-2-3p, hsa-miR-548h-3p, hsa-miR-3163, hsa-miR-3187-3p, hsa-miR-660-3p, hsa-miR-5586-5p,
hsa-miR-548as-5p, hsa-miR-2113, hsa-miR-548j-5p, hsa-miR-4480, hsa-miR-6715b-5p, hsa-miR-607, hsa-miR-548az-3p, hsa-miR-548as-3p, hsa-miR-6090, hsa-miR-548aj-3p, hsa-miR-548f-3p, hsa-miR-520h, hsa-miR-548ak

microRNA set: HMGN2
